# PPARG 19300518 CHIPPET 3T3L1PREADIPOCYTE MOUSE

Organism: Mus musculus (genes given as human orthologs)
Source: ChEA3, literature ChIP-seq library
Content: genes bound by the factor in one published ChIP-seq study

Putative targets (216):
ABCA2, ACAA1, ACAA2, ACAD8, ACADL, ACADM, ACADS, ACADVL, ACAT2, ACBD4, ACO2, ACSL1, ADCY6, ADGRA2, ADIPOQ, ADRB3, AGT, AIFM2, AK2, ALAD, ALDH3A1, ALDOA, ANGPTL4, ANXA8, AOX1,
APOC1, AQP7, ATP1A2, ATP5MC3, ATPAF2, BAG4, BCAT2, BCL2L13, C3, CASP8, CAV2, CAVIN2, CD36, CD47, CDCA4, CDK10, CEBPA, CFAP20, CHIC2, CHPT1, CHST2, CIDEC, CITED2, CIZ1, CLDN15,
CMTM3, COPS7B, COQ7, COX15, COX5A, CPT2, CS, CUEDC1, CYCS, DBI, DCLK1, DDIT3, DGAT1, DNAJA3, DOLK, DOLPP1, ECH1, EFNA5, EFNB2, EMILIN1, ENO2, ENO3, ERP29, ETFB, ETFDH,
ETS2, ETV3, FABP4, FADS2, FAH, FASN, FCRL3, FGF10, FGFRL1, FOXJ2, G0S2, GCC1, GNG2, GOLGA2, GPD1, GPD2, GPR85, GPT, HACL2, HADH, HADHB, HCAR1, HOMER3, HOXA2, HOXA4,
HP, HPGD, HSD11B1, HSPB8, IDH1, IGFALS, IMMT, JAK3, KCNK3, KPNB1, LEP, LIPE, LPL, LRRC8D, LTC4S, LZIC, MAD2L1, MCM2, MCPH1, MGAT4B, MGST1, MGST2, MLF2, MLYCD, MMAB,
MPDU1, MRPL1, MRPL16, MRPL38, MT2A, MVK, NDUFS7, NDUFV1, NECTIN2, NEGR1, NFAT5, NLRP4, NOS3, NR1H3, NSMAF, ORM2, ORMDL3, OSBPL5, P3H2, PANK1, PBX3, PDXP, PDZRN3, PEDS1, PEMT,
PEX14, PEX16, PFKFB3, PGM2, PIM3, PLIN1, PLIN4, PNPLA2, PON2, POR, PPARG, PUS1, PUS3, RBPMS, RCL1, RETN, RHOB, RHOJ, RIN1, RPS19, RPS6KA4, RRAS, S100A8, SCARB1, SCARB2,
SCG2, SDHC, SEMA3F, SERTAD2, SFXN1, SH3BP1, SHOX2, SLC1A5, SLC5A6, SLC9A6, SMAD6, SMARCA4, SMOC1, SNCG, SOD1, SSBP3, STAT5A, SULT1A1, TAGLN2, TANK, TES, THBD, THRSP, TMEM120A, TNIP1,
TOP2A, TRAPPC4, TRIM29, TSPAN12, TSPO, UBD, UBE2I, UBE2N, UBE2S, UCK1, VEGFA, XBP1, XRCC1, XRCC3, YWHAB, ZFYVE21
